# MYRF (myelin regulatory factor)

Organism: Homo sapiens
Source: ChEA3 tissue library, lung
Content: genes co-expressed with the factor in samples of this tissue

Co-expressed genes (300):
ANXA4, COL4A4, SEMA3B, SEMA4G, DOK4, PDXK, GGT1, MUC13, SRC, SLC5A9, GPRIN2, IGFALS, ABLIM1, PTPN21, EPS8L2, SYNPO, COL4A3, TNS3, UPK3B, GRAMD1A, FGFR4, HYAL1, IGF1R, ABHD2, PTPRM,
DENND3, DAPK1, C2orf72, RP11-40A7.2, PKDCC, PCDHA12, SMAD6, CH507-42P11.8, MTARC2, KLF13, FOXA2, MATN3, PON2, SLC22A3, SPINK4, SLC16A5, ARSL, TM4SF20, CLDN18, KIFC3, CCDC85A, MYO1C, EPS8L3, KCTD15, GLIS2,
ADCY6, GPX2, ENTREP1, SLC1A1, FA2H, SHTN1, WWC2, TMEM37, MYO15B, SLC45A4, RNF128, TM4SF4, RP5-862P8.2, AGER, MMP24, ANKRD29, EMP2, FAM167A, ERICH4, TJP1, CPEB2, PIK3C2B, LIMD1, KIF12, MAFK,
TSKU, MZF1, TMEM164, MISP, IL18, TNFAIP1, CAPN9, MGAT3, RP11-903H12.5, HAVCR1, RBPMS, PDE8B, C5, CSGALNACT1, LAMA5, RTKN2, RNF103, AP2A2, HNF1A, EPB41L1, CLIC5, HCN2, ALDH3B1, EPB41L5, DCDC2,
PDE8A, C1orf115, SLC23A1, ADAMTS10, INF2, ZNF592, RARB, ALS2CL, WWC3, FZD5, MAN2C1, NBEAL2, LMO7, SNX33, MYO1E, SLC23A2, RAP1GAP, SORBS3, ABR, SCARB1, RP11-407N17.3, MUC5AC, KIF13B, SPTBN1, RHPN2,
ITLN2, ZBED3, UNC13D, TNNC1, LMTK2, RP11-35N6.6, FBXW4, NHERF4, MYO1A, BAAT, RAB11FIP1, SLC22A5, RP11-757O6.6, FSTL3, CA12, TSPAN13, CDH17, NPNT, SPRING1, AKR1B10, TM4SF5, SNX1, ARHGEF26, FXYD2, CGNL1,
ULK1, CNOT12, PCDHAC2, GATA6, ZBTB4, CEMIP2, MLPH, CLDN2, SNORC, MYO18A, LMNTD2, SLC7A7, HID1, LMTK1, GPRC5A, TMOD3, F7, CASKIN2, LAMB2, HDAC7, BIRC7, ABCC3, GCNT3, TMEM94, EPAS1,
HSPA12B, SHANK2, NRBP2, GPR20, PLCD3, LIMCH1, LRRC4B, RAB15, NEBL, STAT6, ARAP3, TSPAN15, AKR1C3, TLNRD1, CYP4F12, PLXND1, TGFBR2, UBP1, F13B, ARRB1, C1RL, MTUS1, LENG8, PAPSS2, PHKA2,
CDR2L, HKDC1, MEGF8, NEO1, PRKCZ, TNS1, LLGL2, ZNRF3, ENGASE, CDHR2, RPH3AL, RP11-496I2.5, RBMS2, SLC39A8, EFCC1, MYO5C, USH1C, GABRB3, THRA, ACTN4, CNTN6, ALDH3A2, PRX, ANOS1, MID1,
NHERF2, SUSD2, RBP5, ASIC3, PRAG1, PCSK9, NOSTRIN, LMCD1, VTN, NKAIN4, PGD, AHSA2P, SEC16B, RP5-1187M17.10, PAK4, HEXIM1, VEGFA, NCOR2, PPP1R26, DNM1, ULK2, RAB11FIP3, PLEKHA6, HERC2P2, BCO1,
CDC42BPB, DOCK6, COBL, PPP2CB, TNS2, ARHGEF2, DACT2, SYT15, SLC5A11, TRIM31, MPP3, SIPA1L3, ATP2A2, SGK2, DUSP16, AKR7A3, TSPAN3, FSCN2, CTNND1, HSPG2, KIAA0319, SLC4A2, TPCN1, LTBP4, BAIAP2L2,
CD99L2, KSR1, VIPR1, BCL2L2, GLIS3, HNF4A, PRDM11, TMEM74B, EHBP1, MUCL3, KAAG1, RIPOR1, RUSC2, PHETA1, LHX8, AKR1C2, CELSR1, CRTAP, NPEPL1, CSRP1, MLXIP, ROBO4, TMEM151A, DENND11, RP11-326A19.5
